# abnormal orbitosphenoid bone morphology

Organism: Mus musculus
Source: Mouse Genome Informatics, Mammalian Phenotype annotations of single-gene genotypes

any structural anomaly of the bone that is situated in the orbit on either side of the presphenoid; it generally forms a part of the sphenoid in the adult, and may be independent in the young

Genes whose perturbation gives this phenotype (2):
- Gli3 (GLI-Kruppel family member GLI3): Gli3<Xt>/Gli3<Xt> PMID:6049666
- Otx1 (orthodenticle homeobox 1): Otx1<tm1Sia>/Otx1<tm1Sia> PMID:9077465

Further genes annotated to more specific terms (6):
Rarb, Tnfsf11, Otx2, Tmem53, Rarg, Foxf2

Identifier: MP:0004457
Synonyms: abnormal lesser wing of the sphenoid bone; abnormal small wing of the sphenoid bone
Parent terms: is a abnormal sphenoid bone morphology; is a abnormal orbit morphology
Child terms with annotated genes: abnormal optic canal morphology (5); absent orbitosphenoid bone (1)
